Isolated Thrombocytopenia
Homo sapiens, Harmonizome dataset DisGeNET Gene-Disease Associations

Link: https://www.disgenet.org/browser/0/1/0/C4511035
Set type: disease
Association: gene-disease associations curated from genetic association studies
Measurement: genetic association by data aggregation from genome-wide association and other genetic association studies

Genes (10):
APOH BCL2 FLNA GP1BA ITGA2B NEU1 NLRP1 THPO WAS XK
